Acute infantile liver failure-cerebellar ataxia-peripheral sensory motor neuropathy syndrome ORPHA:466794
Homo sapiens, Enrichr library Orphanet Augmented 2021

Set type: genes associated with a disease
Resource: http://www.orphadata.org/

Genes (101):
ADRM1, AKT1, AP2A1, ARFGAP1, ARHGDIA, ATAD3A, BCKDK, BTBD2, CDC37, CHMP1A, CLPTM1, COPE, CORO1B, CPSF1, CPTP, CTU2, DAPK3, DDX49, DOHH, DVL1, E4F1, EDC4, FAAP100, FASTK, FBXW5,
FPGS, FZR1, GNB2, GPAA1, GPR137, GPS1, GRINA, HGS, HSF1, INTS1, IRF2BP1, LMF2, LONP1, MAF1, MAP2K2, MED16, MLF2, MLST8, MPG, MRPL28, NCLN, NELFB, NFKBIL1, PCNX3, PGAP6,
PIGQ, PNPLA6, POLRMT, PRKCSH, PTGES2, PTOV1, RAB1B, RAB40C, RBM42, REXO1, RFNG, RHOT2, RNF40, RPS6KA4, RPUSD1, SART1, SCAF1, SCYL1, SDF4, SELENOO, SGTA, SH3GL1, SHARPIN, SLC25A1, SLC2A4RG,
SLC38A10, SLC39A13, SLC4A2, SLC52A2, SMG5, SNAPC2, SPATA2L, STUB1, TBL3, TELO2, THAP4, TMEM115, TMEM259, TMUB1, TPRA1, TRAF7, TRMT2A, TSR3, TSSC4, UBALD1, WDR24, ZBTB45, ZC3H3, ZFPL1, ZFTRAF1,
ZNF598
